Organism: Caenorhabditis elegans
Source: WormEnrichr library GO Biological Process GeneRIF Predicted zscore
Set type: genes predicted for the term from their co-expression with genes already linked to it

Genes (200):
kpc-1, jmjd-3.1, src-1, K09F5.6, dpy-23, vab-15, mtm-5, F07C6.4, plx-1, vab-1, aex-3, coh-1, grk-1, hbl-1, K10C3.4, tol-1, spc-1, egl-2, cdh-4, syd-2, syg-1, pqn-15, ZK287.1, nsy-1, zag-1,
rpm-1, fmil-1, madd-2, lin-17, chd-3, che-3, lrch-1, ajm-1, mig-38, cfi-1, daf-5, sor-1, Y39G10AR.11, Y75B8A.6, snrp-200, twk-2, C24A8.6, let-711, unc-40, gap-2, unc-79, C06B8.7, egl-27, hlb-1, hst-3.2,
unc-73, sam-10, zfh-2, lron-11, F46H5.4, par-1, B0198.3, cst-2, tub-2, zoo-1, ldb-1, Y50D7A.8, let-526, olrn-1, ptp-1, rbc-1, unc-33, sma-9, cbp-1, nlr-1, gei-4, lam-2, pis-1, col-99, gck-4,
dgk-1, sup-26, snx-27, csk-1, slo-1, sma-1, crb-1, mrck-1, F26F12.3, plx-2, F39C12.1, vav-1, ncam-1, toe-4, fln-2, trpp-9, ddr-1, hda-4, chd-7, scd-1, ama-1, cdh-3, dpy-21, sax-7, grdn-1,
unc-53, pqn-65, nurf-1, R04E5.8, ten-1, unc-44, mpz-1, wdfy-3, syd-1, frm-7, M02E1.1, elks-1, sec-16A.2, lst-6, dys-1, Y64G10A.7, fmi-1, daf-3, dep-1, baz-2, set-19, bug-1, R09E10.5, lin-59, dlg-1,
ssl-1, unc-34, unc-70, apa-2, gei-8, unc-2, cls-3, wnk-1, daf-19, sup-37, zfp-1, ptp-3, anoh-2, unc-26, lin-14, Y43F8C.3, let-765, lrk-1, pat-3, rig-1, rbc-2, rpi-2, F54C8.6, sea-2, pac-1,
hrpr-1, vab-10, cdh-1, Y54G2A.26, magi-1, miz-1, max-1, gpb-1, B0353.1, cam-1, set-16, daf-1, ddr-2, T04C9.1, unc-16, cnt-2, alg-1, W03G11.4, pqn-41, unc-51, vps-50, pqn-87, gex-2, unc-10, ztf-6,
tln-1, dip-2, nrx-1, pkn-1, frm-5.1, aat-3, sdc-3, shn-1, din-1, mab-20, myrf-2, efn-4, hmr-1, lrp-2, sax-3, syg-2, mtm-3, clec-78, toca-1, gogo-1, ebax-1, afd-1, jac-1, rga-9, egl-10

Gene set: regulation of cellular localization (GO:0060341)
